# SIX6 (SIX homeobox 6)

Organism: Homo sapiens
Source: ChEA3 tissue library, other lower GI
Content: genes co-expressed with the factor in samples of this tissue

Co-expressed genes (300):
AP000438.4, RP3-406C18.1, MTCO2P23, AC138645.1, BSNDP4, CTD-2616J11.15, DEFT1P, KRT127P, KRTAP12-4, MTCO1P52, MTCO1P56, MTCYBP15, MTND4LP10, RP11-362I1.2, RP11-5P18.11, RP11-776A13.4, RP4-668E10.2, RP5-901A4.5, RP6-29D12.2, RPL39P31, RP11-578F21.4, RP11-58O3.1, RP11-805L22.1, RP11-393N21.1, TBC1D3P4,
RP11-960H2.1, CDRT15P5, MTCYBP8, RP1-31B8.1, PHB1P14, AHCYP3, SERPINA13P, RP11-583F24.4, RP11-128A6.3, SPRR2C, AC138517.5, ARAFP2, VN1R8P, KRTAP19-4, OR4D7P, RP11-21I4.2, WARS1P1, RP11-603B13.1, ATP5MC1P7, MTND4P5, RP11-368N21.1, RP11-633G11.1, RP11-185H22.1, SSU72P1, RP11-510M2.4,
DUX4L45, CTB-60E11.11, RP11-59E19.3, RP11-629O19.1, CTD-2007F2.1, MRPS11P1, RP11-753E22.3, APOOP4, RP11-134G8.2, CTB-147N14.7, CYP2C44, RP11-273P3.1, RP11-556I14.3, USP9YP26, ZCCHC13, ZNF971P, RP11-822P1.1, HMGB1P32, AC135999.2, SIGLEC29P, RP11-1281K21.9, RP11-361A23.2, IGLVV-66, RP11-22N12.2, ATP5MGP7,
H2AC1, PIEZO1P2, LRRC34P1, CRYGB, MTND2P33, CTD-2557P19.4, CRIP1P1, OC90, CST13P, RP1-272E8.2, CLUHP5, TAAR5, RBM22P6, OR10H3, MAGEB1, RP11-497K15.1, RP11-216P16.7, KIF2B, OR5M2P, RP11-168J5.2, RP13-324D24.1, SIGLEC21P, RP11-401F2.2, RP11-139G7.1, RP1-253B10.2,
WDR95P, RP11-536C10.10, RP11-197P3.1, RPL12P43, RP11-296L22.7, MROH4P, OR4C15, IGHV4OR15-8, RP11-554D14.1, MTCO1P47, RP11-379K17.2, REXO1L12P, RP3-364H10.1, OR10T1P, IGLJ6, RP11-109P14.2, RP1-161C16.1, RP11-230C9.1, RP11-15D14.2, RP11-388E23.3, RP11-164A6.1, AE000660.4, RP11-507F16.1, AF277315.13, AC010655.1,
WARS2P1, VN1R25P, RPL17P12, RP11-432M8.2, RP11-432M8.5, RPL7AP69, SPRR4, DUX4L17, OR14C36, SNRPEP3, OR4Q1P, RP11-173M1.3, PPP1R11P1, RP11-713P14.1, SOD1P1, TYRL, RP11-263F14.3, RP11-480O10.2, CLUHP8, LYPLA1P2, TTLL8, SPATA31D2P, HM190170.1, CTC-661I16.2, RP4-604G5.3,
NDUFA3P6, KRT16P4, RP11-108N13.1, RP11-12L8.2, SRGNP1, RP11-496B10.1, AP000351.13, IRX1P1, LCE1A, KRTAP13-1, OR2M3, HMGN2P32, RP11-147B8.4, RP11-380D15.2, RP11-281P11.1, SPATA31E3P, TRMT112P4, RARRES2P3, RP11-678D18.1, RP11-655B23.1, TRAJ60, RP11-398A8.2, RARRES2P11, IGHV1OR21-1, MTCO1P23,
RP11-49P4.7, RP11-375A20.1, RPL21P33, OR5AK3P, AL132640.1, SPATA31A6, RP11-113D19.9, TUBB3P1, KRT18P56, PRAMEF11, IFNL2, KLK9, TUBBP8, KRTAP9-4, RP11-208G20.2, RP5-1046G13.2, RP11-192C21.3, SEPTIN14P21, IGHV1OR15-3, MTCO3P38, WBP2P1, AC006026.12, CTAG2, LL0XNC01-220B11.1, RP11-124D2.1,
PRSS38, CTC-425K20.1, NPPB, CH507-145C22.2, MYH6, MTRNR2L9, OR6S1, RP3-399J4.1, ADAM24P, IGHV3OR16-15, CTD-3141N22.1, NKX2-5, RP5-1068B5.1, MED15P6, CICP17, AC073264.6, RP11-76N22.1, WFDC5, RP11-216M21.9, IGLV3-24, VTI1BP3, LCE2A, DEFB118, KRTAP9-1, RP3-481A17.1,
CEACAMP8, SPATA31D3, RPL23AP93, CDX4, PGBP, OR10S1, RP11-163O19.11, MTRNR2L13, MYBPC3, RPL17P37, PAWRP1, HNRNPA1P58, RP11-175G14.2, PPP1R26P2, ANKRD26P2, PRELID3BP1, MARK2P13, AP000358.5, OR2G3, OR4A18P, OR52A4P, CCDC182, CT476828.20, MTCO1P53, MTCYBP13,
HMGN1P9, RP11-428G5.6, RP1-139D8.6, AC013269.5, CNN2P12, DUX4L31, GS1-388B5.5, IL6RP1, LLPHP1, MTCO3P4, MTND6P20, NF1P4, OR11J2P, OR52E3P, OR5T1, OR8J2, PRR20A, PRR20B, PRR20D, PRR20E, RP11-483E23.3, SLC20A1P1, XXYAC-YR12DB5.1, FMO11P, EIF4A3P1,
RP11-219G17.6, RP11-193H5.9, IGLV3-9, AC024060.1, AC007908.1, SPATA31D4, AC083863.5, AC236040.1, RP11-535I24.2, PPDPFL, RP11-498M14.1, OR4A13P, SDAD1P3, OR5D15P, ABC7-481722F1.1, MTCO3P30, MAGEA7P, OR6C5P, TMEM86B, RP11-265D19.7, AC087651.1, VN1R10P, SLC25A3P1, KRTAP12-2, RP11-111A24.2
